Transcription factor: FOXN2 (forkhead box N2)
Species: Homo sapiens
Database: ChEA3 tissue library, cervix
Content: genes co-expressed with the factor in samples of this tissue

Co-expressed genes (300):
DCUN1D1, MRPL50, ARL5B, ZNF654, TBC1D23, ATP13A3, NUP54, ZNF92, GPBP1, UBA6, TAF1A, ABHD13, ZUP1, AP1AR, PLEKHF2, CALM2, PSMC6, MED21, RNF138, SCYL2, RLIG1, DPM1, LIG4, NUP58, GOLT1B,
SMC5, FAR1, LYPLA1, BCAP29, RASA2, TXNDC9, SCFD1, KLHL28, DNAJB14, PAFAH1B2, RBBP8, TOPORS, BMP2K, FASTKD2, XIAP, DBF4, ATG5, SRP54, UBASH3B, GAS2L3, IL1RAP, MAP3K2, BAZ1A, ZNF24, ZNF644,
SOCS4, QKI, SDE2, RPE, TMEM170A, TBL1XR1, RO60, CAPZA1, TGDS, TMEM38B, POLK, GEMIN2, MIER1, B3GNT2, SMIM30, UGCG, CD2AP, BLZF1, STRN3, DUSP6, FYTTD1, ELOVL7, SNX4, NAA30, MOB3B,
CASP3, LYSMD3, MREG, GNAI3, RABL3, MARCHF7, NCK1, PTBP3, VEZT, PYROXD1, BIRC2, COMMD2, NAA35, USP12, MB21D2, UTP23, SELENOT, ACTR3, CYCS, ELAVL2, GTF2H3, SMU1, TEX30, CLDND1, FAM135A,
MTMR6, AZIN1, FDX1, AREG, CDK17, HBS1L, DICER1, MORC3, SMIM13, CAPZA2, PSMA3, B3GNT5, DCPH1, POLR1F, ABI1, CHMP2B, ZFAND1, EEF1E1, TIPIN, ARL13B, ZNF680, UBE2W, KIF3A, ANXA1, UBE2N,
LTN1, ATL2, PDCD10, C1GALT1, SRFBP1, TMED5, USP15, VRK1, ZNF148, SKIL, CNIH1, ITCH, ERGIC2, UBE2D3, GTF2F2, HAUS3, DTD2, SPAG1, CCDC82, RIOX2, WASHC4, TMX1, CCDC186, CA2, SPRED1,
CWF19L2, HAT1, TIPRL, NUDCD1, DCK, FERRY3, ZNF542P, PDCD1LG2, USP16, CDC73, TEX10, STEAP2, DDX18, RASAL2, RMI1, ATP6V1D, TRMT6, TDG, TMEM167A, SNX6, PPWD1, FGFR1OP2, SIKE1, ZC3H12C, SERPINB2,
NIPAL1, CDC37L1, OTUD6B, REST, SAR1A, TAF13, SLC25A32, PEX13, TMTC3, CLOCK, LRRC40, SUMO1, GTF2H2B, SLC26A2, NAA50, CHMP5, GNB4, ZMYM5, EEF1AKMT2, PTS, TENT4B, NOC3L, TGIF2, CTCFL, GALNT3,
EXOC5, SQOR, ZNF721, CWC22, SH3YL1, ZNF484, RLF, CEBPZ, SSR3, VRK2, CARNMT1, G2E3, SRP9, PPIG, PNPT1, PEX2, XRN1, PAQR3, SEC22A, ZNF675, FPGT, NRIP1, FRMD4B, FDXACB1, INHBA,
GPR180, CYRIB, MMP1, PITPNB, SSBP1, RPP30, PIGF, RAP1GDS1, LRRC8C, DCP2, RTTN, HIKESHI, CTSC, PSMD14, STAM2, BTBD10, XRN2, STK4, GSKIP, CXCL1, RCHY1, DNAJC3, PI4K2B, C6orf62, TENT2,
RAC2, RP11-761N21.2, LAMA3, MOK, FZD6, USP53, HYCC1, STYX, PRPF40A, GNPDA2, LIN54, NUP50, ZNF772, TMCC3, PSMA6, GJB2, HES2, VPS26A, SGO2, ACAP2, TMEM255B, NEDD1, CXCL3, IFT25, EMB,
CETN3, TGFA, BMAL2, RBBP9, ARRDC4, OSTC, CD40, CLDN12, AFTPH, VPS4B, ODR4, GSTCD, ARL6IP6, VTA1, METTL14, GCH1, EPS15, CTD-2021K4.1, PNPT1P1, FRYL, ZBED2, HSPA13, MLF1, MOB1A, TRAPPC13
